# autosomal dominant nonsyndromic deafness 9

Organism: Rattus norvegicus
Source: Alliance of Genome Resources disease annotations
Evidence codes: IEA electronic annotation

An autosomal dominant nonsyndromic deafness that is characterized by postlingual onset in the second decade with high frequency progressive hearing loss and has material basis in mutation in the COCH gene on chromosome 14q12.

Associated genes (1):
- Coch (cochlin): implicated via orthology, IEA based on COCH (Hsa), Coch (Mmu)

Identifier: DOID:0110593
Synonyms: autosomal dominant deafness 9; AUTOSOMAL DOMINANT NONSYNDROMIC HEARING LOSS 9; DFNA9
Parent terms: is a autosomal dominant nonsyndromic deafness
